PMC8008022 F3
Homo sapiens, Enrichr library PFOCR Pathways 2023

Study: PMC8008022
Set type: genes read from a pathway figure of a published paper
Resource: https://pfocr.wikipathways.org/

Genes (14):
CASP10, BID, ADAM10, TRADD, CASP7, BIK, CASP2, TLR3, TLR4, HTRA2, RIPK1, FADD, ADAM7, PANX1
